RNA cap trimethylguanosine synthase activity
Homo sapiens, Gene Ontology annotations

Catalysis of two successive methyl transfer reactions from AdoMet to the N-2 atom of guanosine, thereby converting 7-methylguanosine in an RNA cap to 2,2,7 trimethylguanosine.

Identifier: GO:0071164
Synonyms: cap hypermethylase activity; RNA trimethylguanosine synthase activity
Parent terms: is a RNA methyltransferase activity; is a S-adenosylmethionine-dependent methyltransferase activity
Aspect: molecular function
Evidence codes: IBA biological aspect of ancestor; IDA direct assay; IEA electronic annotation

Genes annotated directly (1):
- TGS1 (trimethylguanosine synthase 1): enables, IDA PMID:16687569; IBA; IEA
